Organism: Homo sapiens
Source: GenCC gene-disease validity submissions

Genes (1):
- IYD (iodotyrosine deiodinase): strong (autosomal recessive, Labcorp Genetics (formerly Invitae)) PMID:18434651 PMID:18765512; strong (autosomal recessive, PanelApp Australia) PMID:18434651

Disease: thyroid dyshormonogenesis 4
Identifier: MONDO:0010136
